# ZNF136 (zinc finger protein 136)

Organism: Homo sapiens
Source: ChEA3 tissue library, other lower GI
Content: genes co-expressed with the factor in samples of this tissue

Co-expressed genes (300):
OTUD6B, SCAF11, DNTTIP2, RUFY2, ZFP30, ZNF721, CTD-2245F17.3, THOC2, NAA16, KLHL28, FEZ2, ZNF680, CARF, RBAK, ZNF441, EEF1AKMT2, ZFYVE16, ODR4, SLX4IP, BCLAF1, N4BP2L2, ODF2L, PAPOLG, OMA1, RP3-382I10.7,
BAZ1A, MRE11, KTN1, CTDSPL2, ORC2, SREK1, TMEM33, ZNF780B, AEBP2, TAS2R20, NSD3, ZNF626, TRIM23, CBR4, ZNF443, E2F5, ZMAT1, ALG10B, RAB33B, RP11-64D22.1, ZKSCAN1, SUV39H2, SMC6, DNAJB14, TMTC3,
GTPBP10, TYW5, RFX3, EFCAB7, PP2D1, HOOK3, STAM2, MIER1, CEP135, FSD1L, ZNF615, CHORDC1, ARID4B, INTS2, TIGD7, ZNF37BP, SOCS4, UBA6, TRIM33, CHML, ZNF100, THOC1, ZNF33A, ZFC3H1, ELMOD2,
RP11-437B10.1, RP11-255H23.2, FNBP1L, SENP6, SP4, OXR1, ZMYM6, ZNF326, MTX3, CNOT7, RDX, MTBP, ICE2, MRPL42, SNX14, NAA15, CLHC1, ZNF493, ZNF595, ZNF737, GPBP1, ZNF107, ZNF92, METTL4, ZNF117,
MYSM1, PIBF1, METTL14, SUZ12, SFPQ, REST, DDX6, PHIP, BAG4, CACUL1, AC026348.1, PTBP2, MAGT1, ZFP14, SEPTIN14, GMFB, ZNF420, FBXO22, SMC5, APPL1, APPBP2, ZNF253, MAP3K2, ZMYM1, GTF2H2C_2,
ERI1, GIN1, RBBP4, RBM26, CHIC1, CEP85L, AC007000.10, RP11-632K20.7, CERT1, SPPL2A, ZBTB41, PLEKHG7, GEN1, PAN3, YOD1, RBM41, DCUN1D1, GXYLT1, CCNT2, ZNF195, G2E3, TMEM170B, ZMYM5, WDR5B, ZNF510,
SRSF10, AC008914.1, ZNF33B, NKTR, NUFIP2, ZDHHC21, EIF4E, SNRNP48, AACSP1, PRPF40A, TRIM13, RFTN2, POT1, DDHD2, U2SURP, RCHY1, ZDHHC17, FGFR1OP2, ZNF354C, ETAA1, ZNF254, EPM2AIP1, SNX16, GOLGA8J, ZNF709,
NUP62CL, CCNT1, SPATA6, SNAPC3, RP11-313J2.1, SLC25A36, TAS2R14, KANSL1L, FMR1, USP45, ZNF44, DPY19L1P1, PRKAA2, ZNF397, FAM76B, RASA2, CARNMT1, NPIPB9, ZNF24, SLC25A40, UCHL5, PTAR1, PHF6, GPR180, UFL1,
IFT80, ZNG1A, ASB4, KIAA0586, CHD1, MTERF3, CEPT1, PHC3, ZNF470, ZNF660, TAF1A, PPWD1, DGKH, ESCO1, PEX13, NEMF, PUS7L, RUNDC3B, MYEF2, USP33, SCAI, DENND6A, ZNF43, SMARCAD1, B3GALNT1,
ZBTB44, EMC2, KRR1P1, ZBED8, DUS4L, SPRY3, TAF1B, ZBTB6, ARPP19, RNF138, PDE6C, CLK4, PIK3C2A, ALG6, ETNK1, PRMT3, XIAP, HAUS6, KRR1, ACVR2B, TASOR, RANBP6, DHX36, LARP4, PCNX4,
ERGIC2, CCDC66, CTD-2062F14.2, ZUP1, FCHO2, TLCD4-RWDD3, PDIK1L, DNM1L, MFAP3L, WHAMMP2, PAWR, YIPF6, RAB2B, SLC39A10, ZNF141, HNRNPU, TRMT13, UBE2W, GABPA, ZNF572, ATRX, TUBE1, NBN, RP11-474D14.2, HECTD2,
CTD-2623N2.3, PTPN4, BNIP3P26, MTMR7, WDR36, RP13-210D15.8, PCMTD1, EPB42, ZBTB26, LRRC40, USP1, GTF2A1, CATSPERE, MANEA, POLI, KLHDC1, BNIP3P17, STXBP3, WDSUB1, TIA1, FBXO11, PNISR, RIOK2, CCP110, ZNF816
